Organism: Homo sapiens
Source: DSigDB
Evidence: PubChem bioassay activity

Targets (2):
- GEM (GTP binding protein overexpressed in skeletal muscle)
- PIM1 (Pim-1 proto-oncogene, serine/threonine kinase)

Compound: ML-9
